Organism: Homo sapiens
Source: Harmonizome dataset HPO Gene-Disease Associations
Set type: phenotype
Association: gene-phenotype associations by mapping disease genes to disease phenotypes
Measurement: association by data aggregation

Genes (105):
ACP5, AICDA, ANKH, ARSB, ARVCF, ATM, C1R, CD19, CD79A, CD79B, CFAP298, CFI, CIITA, COMT, CREBBP, CTC1, CXCR4, DCLRE1C, DKC1, DNAAF1, DNAAF11, DNAAF2, DNAAF5, DNAI2, DNMT3B,
DRC2, EWSR1, FGFR1, FGFR2, GALNS, GJA1, GLB1, GNPTAB, GNS, GP1BB, HGSNAT, HIRA, HOXD13, HSPG2, HYDIN, ICOS, IGHM, IL21R, IL2RG, JAK3, LRBA, MATR3, MED12, MGP, MID1,
NAGLU, NBN, NCF4, NHP2, NME8, NOP10, ODAD1, ODAD2, OFD1, PABPN1, PLG, PNP, PRPS1, PTPN22, RAI1, RFX5, RFXANK, RFXAP, RPGR, RSPH4A, RTEL1, SALL4, SCNN1A, SCNN1B, SCNN1G,
SERPING1, SETBP1, SGSH, SH2D1A, SHH, SOX9, SPAG1, STK11, TAP1, TAP2, TAPBP, TBX1, TCOF1, TERC, TERT, TINF2, TNFRSF13B, TNFRSF13C, TNFRSF1A, TP53, TP63, UFD1, UNC119, UNG, USB1,
WAS, WRAP53, WT1, ZBTB24, ZMYND10

Gene set: abnormality of the pharynx
An anomaly of the pharynx, i.e., of the tubular structure extending from the base of the skull superiorly to the esophageal inlet inferiorly. (Human Phenotype Ontology, HP_0000600)
Link: http://compbio.charite.de/hpoweb/showterm?id=HP:0000600
